# PC(18:2(9Z,12Z)/22:2(13Z,16Z))

Organism: Homo sapiens
Source: Harmonizome dataset HMDB Metabolites of Enzymes
Set type: metabolite
Association: protein-metabolite associations by manual literature curation
Measurement: association by literature curation

Genes (77):
ATP10D ATP11A MOGAT2 PLA2G3 PLSCR1 PLA2G4C SCGB1A1 PLD6 CHKA ATP8B3 ATP8B4 LYPLA2 PLD4 ABCB4 PLA2G2E PCTP ATP11C SGMS2 LYPLA1 PLA2G12B PLTP PLA2G2D ATP8A1 LRAT SGMS1
PLA2G4E PLD2 PLB1 PLA2G2A LPCAT2 ATP8B1 ATP10B PLA2G10 PLA2G4F PEMT PITPNB LPCAT1 PITPNM1 PLA2G4A ATP10A PITPNA PCYT1B ATP9A PTDSS1 PLA2G2F PLA2G2C PLA2G12A BDH1 PLA2G4D PLD1
APOA5 CLC PLA2G5 PLCD3 PLD3 PLA2G6 PLA2G4B ATP11B LPCAT3 CHPT1 LCAT PLSCR2 PLA2G15 CEPT1 PEBP4 PEBP1 PCYT1A PITPNM2 PNPLA6 PLSCR3 ARFGAP1 ATP8A2 PLSCR5 PLA2G1B PLSCR4
ATP8B2 PITPNM3

Link: http://www.hmdb.ca/metabolites/HMDB08152
